SW954
Homo sapiens, Harmonizome dataset COSMIC Cell Line Gene CNV Profiles

disease: squamous cell carcinoma (Cell Line Ontology, CLO_0009204)

Set type: cell line
Association: gene-cell line associations by copy number variation of gene across cell lines
Measurement: copy number variation by microarray

High copy number (54):
- RCOR2 (REST corepressor 2)
- MARK2 (microtubule affinity regulating kinase 2)
- OTUB1 (OTU deubiquitinase, ubiquitin aldehyde binding 1)
- COX8A (cytochrome c oxidase subunit 8A)
- NAA40 (N-alpha-acetyltransferase 40, NatD catalytic subunit)
- MACROD1 (mono-ADP ribosylhydrolase 1)
- SSH3 (slingshot protein phosphatase 3)
- CLCF1 (cardiotrophin like cytokine factor 1)
- GRK2 (G protein-coupled receptor kinase 2)
- POLD4 (DNA polymerase delta 4, accessory subunit)
- RAD9A (RAD9 checkpoint clamp component A)
- TBC1D10C (TBC1 domain family member 10C)
- ANKRD13D (ankyrin repeat domain 13D)
- LOC100130987 (uncharacterized LOC100130987)
- PPP1CA (protein phosphatase 1 catalytic subunit alpha)
- PITPNM1 (phosphatidylinositol transfer protein membrane associated 1)
- CABP4 (calcium binding protein 4)
- NUDT8 (nudix hydrolase 8)
- CORO1B (coronin 1B)
- GPR152 (G protein-coupled receptor 152)
- TBX10 (T-box transcription factor 10)
- ACY3 (aminoacylase 3)
- AIP (AHR interacting HSP90 co-chaperone)
- CARNS1 (carnosine synthase 1)
- RPS6KB2 (ribosomal protein S6 kinase B2)
- TMEM134 (transmembrane protein 134)
- KDM2A (lysine demethylase 2A)
- PTPRCAP (protein tyrosine phosphatase receptor type C associated protein)
- CDK2AP2 (cyclin dependent kinase 2 associated protein 2)
- DOC2GP (double C2 domain gamma, pseudogene)
- CABP2 (calcium binding protein 2)
- NDUFV1 (NADH:ubiquinone oxidoreductase core subunit V1)
- GSTP1 (glutathione S-transferase pi 1)
- NDUFV1-DT (NDUFV1 divergent transcript)
- MRPL21 (mitochondrial ribosomal protein L21)
- IGHMBP2 (immunoglobulin mu DNA binding protein 2)
- MRGPRD (MAS related GPR family member D)
- MRGPRF (MAS related GPR family member F)
- MIR3664 (microRNA 3664)
- SHANK2-AS3 (SHANK2 antisense RNA 3)
- TPCN2 (two pore segment channel 2)
- FADD (Fas associated via death domain)
- MIR548K (microRNA 548k)
- PPFIA1 (PPFI scaffold protein A1)
- MYEOV (myeloma overexpressed)
- CTTN (cortactin)
- FGF3 (fibroblast growth factor 3)
- ANO1 (anoctamin 1)
- FGF4 (fibroblast growth factor 4)
- CCND1 (cyclin D1)
- FGF19 (fibroblast growth factor 19)
- LTO1 (LTO1 maturation factor of ABCE1)
- SHANK2-AS1 (SHANK2 antisense RNA 1)
- SHANK2 (SH3 and multiple ankyrin repeat domains 2)

Low copy number (17):
RAB27B, STARD6, CCDC68, DYNAP, C18orf54, POLI, SNORA37, TCF4, MBD2, MAPK4, MRO, DCC, LINC01630, ME2, MEX3C, ELAC1, SMAD4
